Organism: Danio rerio
Source: Gene Ontology annotations
Aspect: biological process
Evidence codes: IGI genetic interaction; IMP mutant phenotype

Genes annotated directly (1):
- wtip (WT1 interacting protein): acts upstream of or within, IGI with wt1a PMID:27484451; IMP PMID:27484451

GO term: visceral serous pericardium development
The progression of the visceral serous pericardium from its formation to the mature structure. The visceral serous pericardium is the inner layer of the pericardium.
Identifier: GO:0061032
Synonyms: epicardium development
Parent terms: is a animal gross anatomical part developmental process; part of pericardium development
